ZNF597 (zinc finger protein 597)
Homo sapiens, ChEA3, Enrichr query co-occurrence library

Content: the 300 genes that most often appear with the factor in gene lists submitted for enrichment analysis

Co-occurring genes (296):
EGR1, NCOA3, BHLHE40, FOS, CCN2, GDF15, HOOK2, B3GNT2, POLR1B, MELTF, POLR1G, FEM1C, PIGU, FOSB, DLEC1, PDPK1, IER3, DUSP5, HECA, TXNIP, MLF2, CPA4, ABCB1, HHAT, NR4A2,
TRAF3, THBS1, EGR2, DUSP6, DDIT4, CXCL10, RHOB, DUSP12, JUN, PXDN, JUNB, AURKB, ADM, ERRFI1, SGK1, ID1, UGCG, KLF9, PTP4A3, ATF3, SAMD9L, EDN1, SLC19A2, C3, IFIT3,
HOOK1, DDR2, RGS2, DUSP2, ICAM1, TNFAIP3, IGFBP3, SDC2, LCOR, CDKN1A, SOCS2, NRP1, PCDHB16, ENC1, CDC42EP3, PLPPR3, CCND2, LGALSL, SMIM29, CXCR4, PHLDA1, TNFRSF12A, EMP1, KLF10, CEMIP2,
PPP1R15A, KLF2, CXCL8, PRNP, CADPS2, ARID5B, TRIB1, NFKBIZ, SLC2A3, CAV1, PLK2, EGR3, AMIGO2, CYP1B1, ZNF608, ARL4C, BTG2, SERPINB8, KLF4, XYLT1, SRCAP, HBEGF, CHD6, NR4A3, ISG15,
PTGER4, NEURL1, COLEC11, CSRNP1, CSTB, BCL6, ANXA1, BMAL1, DPYSL2, CNTN1, MYC, STMN3, GADD45B, SLC25A25, CHAC1, SLC7A11, MXD1, TSC22D3, CCL2, ARHGAP42, ID3, KBTBD8, HMOX1, CITED2, KLF6,
ZNF267, LRIG1, EPHA4, EPRS1, VIM, ABCA1, FBXO6, CCND1, ID2, CRIM1, FN1, PFKFB3, IRF1, SATB1, IFIT1, CREBRF, VSIG2, PKN1, SLC16A9, CPEB4, SMAD7, ZNF256, TENT5C, FZD9, PDK4,
GJA1, ZNF567, EFNA2, DAPK1, FBXO28, SLC7A5, TPBG, LGALS3BP, CTDSP2, EPAS1, PLAU, SLC22A5, TP53INP1, ARHGAP18, PTGS2, MCL1, PPARG, MRPS12, HOOK3, CRISPLD2, SPARC, F2R, ZNF551, SERPINE1, GEM,
MGLL, TGFBR2, RSAD2, OSER1, FANCA, AHNAK, JAG1, PLPP3, PIK3R3, SLC25A33, TGFBR3, TFPI2, EFNB2, LGALS12, DNAJB9, POLR2D, ADRB2, RGCC, OPTN, CEBPB, NOCT, CCN1, GADD45A, NFAT5, IRS2,
BTF3P11, ZNF253, TGFB2, CA2, TINAGL1, ACSL1, LGALS1, ANGPTL4, ZNF281, SOCS3, SGMS2, ETS1, UBASH3B, KIAA0513, ITM2C, SERPINE2, FHL2, SKIL, GBP3, ZFP36, AKAP12, MKNK2, HSPA2, NR1D2, KLF5,
COL5A1, DCLK1, LPAR1, AMOTL2, MAFF, ZNF239, VLDLR, FBN1, CISD2, CHEK2, SLC16A6, ZFP3, AHR, GMPR, CLDN1, ADAMTS5, MFSD2A, DUSP10, RND3, LCN2, TOPORS, IL6, OCIAD2, PRKD2, SYTL2,
COL4A1, FGFR1, TOB1, ABAT, TNFRSF21, CD274, NABP1, CD36, FOSL2, MITF, ARRDC4, SORL1, ZBTB16, MID1IP1, RAP1GAP2, PGAP3, NFKBIA, NUP153, NFIL3, IGFBP6, VASN, PSAT1, IFIT2, SGK3, IGFBP2,
ITPRID2, SLC6A9, FAM20C, HERC5, GNPDA1, ID4, ARHGEF3, LONP1, MAP3K8, STAT1, TIPARP, PDE4B, OASL, RRAS2, DDX3X, PRDM1, EGLN3, FAM169A, ZC3H12C, IGFBP5, SULF2
